Organism: Mus musculus
Source: singleCellBase
Tissue: Heart

Markers, PMID 31320323 (15):
- Id2 (inhibitor of DNA binding 2)
- Cpne5 (copine V)
- Epha4 (Eph receptor A4)
- Palld (palladin, cytoskeletal associated protein)
- Tbx20 (T-box 20)
- Rn18s-rs5 (18s RNA, related sequence 5)
- Peg3 (paternally expressed 3)
- Nr2f2 (nuclear receptor subfamily 2, group F, member 2)
- Slc22a1 (solute carrier family 22 (organic cation transporter), member 1)
- Nr2f1 (nuclear receptor subfamily 2, group F, member 1)
- Ccnd2 (cyclin D2)
- Pam (peptidylglycine alpha-amidating monooxygenase)
- Cldn11 (claudin 11)
- Acvr1c (activin A receptor, type IC)
- Fst (follistatin)

Cell type: Sinoatrial node junction, Heart
Papers: Nkx2-5 defines a subpopulation of pacemaker cells and is essential for the physiological function of the sinoatrial node in Mouse
